Organism: Mus musculus (genes given as human orthologs)
Source: Harmonizome dataset MPO Gene-Phenotype Associations
Set type: phenotype
Association: gene-phenotype associations from phenotyping studies of knockout mice
Measurement: association by various assays depending on phenotype

Genes (94):
OGG1, PINX1, KRAS, TSC2, B3GNT6, PRDX1, AHR, ATM, RET, PPARD, TP53INP1, NBN, CDK5RAP2, XPC, CCNDBP1, TP53, DNAI7, FEN1, TNK1, IL6ST, HELQ, POMC, THRB, NUAK2, RB1,
STK11, DCC, FAH, BHLHA15, ERRFI1, PTEN, PMS2, FPR2, CBX7, PPP2R1A, TLR2, BECN1, RASSF1, ING2, TP63, MLH1, BUB1B, ENTPD5, MCM8, CUL9, TSC1, VHL, GPRC5A, TOM1L2, USP44,
SMAD9, AIP, PAX6, CTNNB1, PRDM2, BHMT, EXO1, CDKN1A, TCF7, TRIM24, DRD2, FANCD2, APC, BRAF, MCM9, RINT1, MEN1, TPX2, SSBP2, TFF1, POLD1, BTG3, NKX2-8, MSH2, F3,
PRL, FOXO3, CDKN1B, LZTS1, TP73, SPTBN1, NUDT1, POLE, MUS81, MSH6, SMAD4, XPA, PTPRT, DCLRE1A, KITLG, NR1H4, CDX2, CDKN2C, GTF2IRD1

Set: abnormal adenoma incidence
an anomaly in the expected number of a benign epithelial neoplasm with a glandular organization, occurring in a specific population in a given time period; this tumor type usually does not invade or infiltrate surrounding tissue but may remain a benign tumor or progress to malignancy (Mammalian Phenotype Ontology, MP_0020189)
Link: http://www.informatics.jax.org/searches/Phat.cgi?id=MP:0020189
